# negative regulation of selenocysteine incorporation

Organism: Homo sapiens
Source: Gene Ontology annotations
Aspect: biological process
Evidence codes: IEA electronic annotation

Any process that stops, prevents or reduces the frequency, rate or extent of selenocysteine incorporation.

Genes annotated directly (1):
- EIF4A3 (eukaryotic translation initiation factor 4A3): involved in, IEA

Identifier: GO:1904570
Synonyms: down regulation of selenocysteine incorporation; down-regulation of selenocysteine incorporation; downregulation of selenocysteine incorporation
Parent terms: is a negative regulation of translational elongation; is a regulation of selenocysteine incorporation
Regulates: negatively regulates selenocysteine incorporation
